Set: high incidence male progeny WBPhenotype:0001175
Species: Caenorhabditis elegans
Database: WormEnrichr library Phenotypes WormBase 2018
Set type: genes associated with a phenotype

Genes (162):
raga-1, hcp-2, eri-1, moc-3, K06B9.4, brc-1, mesp-1, dcr-1, skr-2, arp-6, syp-2, cep-1, spig-18, emb-26, hmg-20, skr-1, scc-1, gldr-2, egl-50, him-6, klp-3, mel-26, his-73, mdf-1, coh-1,
lab-1, C18H2.2, dao-5, lex-1, zhp-3, mrt-2, syp-3, mei-2, syp-1, F33H2.6, rrf-3, klp-15, him-8, dhc-1, ife-2, F13D12.5, gpr-2, rfs-1, H31G24.3, eri-5, rpa-2, Y43E12A.3, nspa-11, skr-13, xnd-1,
ogr-2, C34B2.4, ula-1, rad-51, mdf-2, him-17, coh-3, sgo-1, him-14, viln-1, mob-4, C30G12.6, smc-5, nhr-2, htz-1, gsp-2, xpf-1, her-1, arx-5, parg-1, eri-3, old-2, him-2, sld-2, cids-2,
ppfr-1, him-10, him-13, sao-1, him-1, C52D10.10, piga-1, fbxa-108, Y71A12B.13, klp-10, skr-12, fbf-2, ess-2, hrpk-1, cec-5, smk-1, thoc-2, mut-3, ctf-4, him-4, F25G6.9, prp-8, him-7, dpy-26, Y53C12B.1,
npp-18, nos-2, clec-64, htp-2, lin-1, rad-50, T06G6.8, plk-2, zim-2, klp-18, unc-71, icd-2, srgp-1, fbxl-1, rec-8, klp-7, hus-1, lipl-5, zim-3, him-5, mbk-2, gpr-1, chk-2, atl-1, him-3,
rsa-1, rde-3, C08B11.9, C05C10.5, chkr-2, dpy-28, gcna-1, top-1, cki-2, hpo-9, him-11, pept-3, set-2, prp-38, cids-1, zim-1, W09G3.7, lips-9, duo-1, sep-1, mei-1, mre-11, fkb-7, C34F6.1, C17G10.1,
unc-86, tac-1, htp-3, htp-1, hil-5, mrg-1, wbp-11, klp-16, him-19, mina-1, bud-13, brd-1
